Curated Gene Ontology annotations of one organism
Evidence codes: ISS sequence or structural similarity

alliin lyase activity (molecular function, GO:0047654)
- P31756 (Alliin lyase): enables, ISS

chloride ion binding (molecular function, GO:0031404)
- P31756: enables, ISS

pyridoxal phosphate binding (molecular function, GO:0030170)
- P31756: enables, ISS

Organism: Allium cepa var. aggregatum
